# mesothoracic coxa

Organism: Drosophila melanogaster
Source: FlyBase phenotype annotations (phenotypic class, or the anatomical structure affected)

The coxa of the mesothoracic leg.

Genes whose perturbation gives this phenotype (1):
- app (approximated): app<2>

Further genes annotated to more specific terms (1):
tsh

Identifier: FBbt:00004686
Synonyms: T2 coxa
Parent terms: is a coxa; part of mesothoracic leg
Child terms with annotated genes: mesothoracic coxal trichoid sensillum (1); mesothoracic coxal bristle on hairy island (1)
